Fibroadenoma
Homo sapiens, Rat Genome Database disease ontology annotations

An adenoma containing fibrous tissue. It should be differentiated from ADENOFIBROMA which is a tumor composed of connective tissue (fibroma) containing glandular (adeno-) structures. (From Dorland, 27th ed)

Identifier: DOID:9006947
Synonyms: fibroadenomas
Parent terms: is a adenoma; is a Fibroepithelial Neoplasms
Child terms with annotated genes: breast fibroadenoma (2)
Evidence codes: EXP inferred from experiment; IEP expression pattern

Genes annotated directly (5):
- FOSL1 (FOS like 1, AP-1 transcription factor subunit): IEP PMID:17254320
- MED12 (mediator complex subunit 12): EXP from CTD PMID:25038752
- RARA (retinoic acid receptor alpha): EXP from CTD PMID:26437033
- WNT2 (Wnt family member 2): IEP PMID:8168088
- WNT4 (Wnt family member 4): IEP PMID:8168088

Further genes annotated to more specific terms (2):
- PRLR (prolactin receptor)
- WNT7B (Wnt family member 7B)
